Organism: Homo sapiens
Source: Enrichr library Rare Diseases AutoRIF Gene Lists
Set type: genes associated with a disease
Resource: https://amp.pharm.mssm.edu/geneshot/

Genes (102):
CYP26A1 PRODH SHH SEPTIN5 CLDN5 EYA1 NODAL MECP2 FGF10 PAX3 SNAP29 C3 PITX2 SHF MOK CD4 CDKN2A STAR TF SCT HAND2 AGO2 CD5 TXNRD2 SIX1
DGCR6 SRI ESS2 COIL CD40 GCM2 FOXN1 DGCR8 NKX2-5 CLTCL1 SLC25A1 USP18 RET GNB1L MAPK1 GAN MRPL40 DROSHA CDC45 RANBP1 ARHGEF1 TBX5 FGF8 TBX3 ISL1
APP COMT GATA3 RTN4R CHAT BMP4 FMR1 GABRB3 PTH DGCR2 HIRA ARSA BID STAT3 MAL TEF LZTR1 KIT CASR ZNF74 ZDHHC8 GATA4 SMARCB1 UFD1 PTER
CRKL GSC PRKN NUCLEOLIN MED15 GBX2 TNF POLE FOXP3 PDCD4 TBX1 HP CXCR4 ATR SCARF2 FAS CDC42 BCR CYP26B1 SRY CHD7 FGFR2 CRK SMCP DGCR5
IL10 DICER1

Gene list: Conotruncal anomaly face syndrome
